Compound: Arofyllin
Species: Homo sapiens
Database: DSigDB
Evidence: PubChem bioassay activity

Targets (1):
- ARRB1 (arrestin beta 1)
